Organism: Rattus norvegicus
Source: Alliance of Genome Resources disease annotations
Evidence codes: IEA electronic annotation

Associated genes (1):
- Efemp2 (EGF-like fibulin extracellular matrix protein 2): implicated via orthology, IEA based on EFEMP2 (Hsa)

Disease: autosomal recessive cutis laxa type IB
An autosomal recessive cutis laxa type I characterized by disturbed elastic fiber formation resulting in severe systemic connective tissue abnormalities that has material basis in homozygous or compound heterozygous mutation in the EFEMP2 gene on chromosome 11q13.
Identifier: DOID:0070133
Synonyms: ARCL1B; autosomal recessive cutis laxa type 1B
Parent terms: is a autosomal recessive cutis laxa type I
